Organism: Homo sapiens
Source: Enrichr library Enrichr Users Contributed Lists 2020
Set type: gene lists contributed by users
Resource: https://maayanlab.cloud/Enrichr

Genes (337):
ABCC4, ACACA, ACSL3, ADNP, AGAP1, AGFG1, AK2, AKAP9, AKT3, AMD1, ANKIB1, ANKRD10, ANKRD17, ANXA5, APOD, APOOL, ARF4, ARGLU1, ARRDC3, ATP11B, ATP2C1, ATP6V1G1, ATP8A1, ATXN10, ATXN2,
BAZ2B, BIRC6, BMPR1B, BMS1, BNIP3, BRAF, BRD2, BTF3L4, CACNA1D, CALM2, CAPRIN1, CCAR1, CCNG1, CCNL1, CD302, CD46, CDC73, CDH1, CENPN, CHD6, CHMP5, CLK1, CLTC, CNOT1, CNOT4,
COX16, COX8A, CPNE4, CPSF6, CREB1, CSDE1, CSE1L, CSNK1A1, CTDSP2, CTNNB1, DAD1, DCAF6, DDI2, DDX6, DENND4C, DHCR24, DHX32, DHX36, DICER1, DMXL1, DNM1L, DSP, DUSP1, EEF2, EHF,
EIF2A, EIF2S2, EIF3A, EIF3C, EIF3CL, EIF3L, EIF4EBP2, ELOVL5, ELP2, EP300, FAM135A, FAM168B, FBXO11, FLNB, FNBP4, FOXJ3, FOXP1, FUBP1, GALNT7, GCC2, GLO1, GLRX3, GLUD1, GLUD2, GNAQ,
GNPNAT1, GOLGA4, GOLGA5, GOLGB1, GON4L, GPBP1, GPBP1L1, GPHRA, GPHRB, GRHL2, GSK3B, HBP1, HELZ, HIGD1A, HIPK2, HIVEP1, HNRNPA3, HNRNPC, HNRNPCL1, HNRNPCL2, HNRNPCL4, HNRNPR, HOXA11, HSP90AB1, HSP90AB3P,
ILF2, ITCH, KCTD3, KDELR1, KIF27, KIF5B, KLF3, KLK1, KPNA4, LAMP2, LAPTM4A, LIFR, LONP2, LRBA, LRRC37A, LRRC37A2, LRRC37A3, LRRC37B, LSM14A, LUC7L2, LUC7L3, MALT1, MAPK1IP1L, MAPRE1, MBOAT2,
MCCC2, MDM4, MED13, METTL3, MGST2, MIA3, MKLN1, MLLT10, MON2, MPDZ, MSL2, MYO6, MYSM1, NCBP1, NEDD4L, NEO1, NF1, NFAT5, NFIB, NHLRC2, NKTR, NKX3-1, NOP10, NR4A2, NRIP1,
NT5C2, NUFIP2, ODC1, OGT, PAIP2, PAK1IP1, PAK2, PAPOLA, PCF11, PDE9A, PDLIM5, PHC3, PI15, PIK3C2A, PJA2, PKN2, PLXNB2, PMPCB, POM121, POM121B, POM121C, PPP1CB, PPP3CA, PRDX3, PRKD1,
PRP4K, PRUNE2, PTPN13, PUM2, RAB27B, RAB3B, RAB4A, RABEP1, RALGAPA1, RALGAPA2, RANBP2, RARS2, RASA1, RBBP4, RBBP6, RBM39, RBM6, RMRP, RNF103, RPL15, RPLP0, RPLP0P6, RPLP1, RPN2, RPRD2,
RPS21, RPS4X, SAT1, SCAMP1, SCARB2, SEC11C, SEC24B, SECISBP2L, SENP6, SERBP1, SERINC3, SERINC5, SESN3, SETD2, SETD5, SETX, SF3B1, SFPQ, SFT2D2, SH3RF1, SLAIN2, SLC25A27, SLC25A36, SLC2A12, SLC30A4,
SLC35F5, SLC38A11, SLC38A2, SLC39A6, SLC44A4, SLC4A4, SLK, SMARCA1, SMCHD1, SMN1, SMN2, SMURF2, SON, SOS2, SPG11, SRRM2, SSR3, ST13, ST13P4, ST13P5, STEAP1, STEAP1B, STEAP2, STEAP4, SUPT7L,
SUZ12, TAF9B, TARDBP, TBL1XR1, TBX3, TC2N, TCEA3, THOC2, THUMPD3, TIA1, TJP1, TM9SF2, TM9SF3, TMEFF2, TMEM184C, TMPRSS2, TMSB15A, TNPO1, TOMM20, TOMM6, TOP2B, TP53INP1, TRA2A, TRGC1, TRGC2,
TRIP11, TRPM8, TRPS1, TSC22D1, TSPAN1, TTC17, TTC3, TTC6, TUG1, TXNDC16, TXNIP, UBE2J1, UBQLN1, UQCRC2, USO1, USP34, UTRN, VPS13A, VPS13B, VPS54, WSB1, WWP1, XPO1, XRN1, YME1L1,
YTHDC1, YY1AP1, ZBTB20, ZC3H11A, ZC3H11B, ZCRB1, ZFC3H1, ZFP62, ZFR, ZMAT1, ZMYM2, ZMYND11

Gene list: TET1 high upregulated genes in PCA
